autosomal recessive congenital ichthyosis 4B
Saccharomyces cerevisiae S288C, Alliance of Genome Resources disease annotations

An autosomal recessive congenital ichthyosis characterized by severe neonatal ichthyosis with bilateral ectropion and eclabium, flattened and rudimentary nose and ears, constricting bands around the extremities and frequently lethality during infancy that has material basis in homozygous or compound heterozygous mutation in the ABCA12 gene on chromosome 2q35.

Identifier: DOID:0060713
Synonyms: ARCI4B; congenital ichthyosis, autosomal recessive 4B (harlequin); harlequin baby syndrome; harlequin fetus; harlequin ichthyoses; harlequin ichthyosis
Parent terms: is a autosomal recessive congenital ichthyosis
Evidence codes: IEA electronic annotation

Associated genes (1):
- SPT14 (phosphatidylinositol N-acetylglucosaminyltransferase SPT14): implicated via orthology, IEA based on Piga (Mmu)
